# spermatogenic failure 73

Organism: Danio rerio
Source: Alliance of Genome Resources disease annotations
Evidence codes: IEA electronic annotation

A spermatogenic failure characterized by nonobstructive azoospermia due to meiotic arrest that has material basis in homozygous or compound heterozygous mutation in the MOV10L1 gene on chromosome 22q13.33.

Associated genes (1):
- mov10l1 (Mov10 like RNA helicase 1): implicated via orthology, IEA based on MOV10L1 (Hsa)

Identifier: DOID:0070572
Synonyms: SPGF73
Parent terms: is a autosomal recessive disease; is a spermatogenic failure
